# Myoepithelium

Organism: Homo sapiens
Source: Enrichr library Jensen TISSUES
Set type: genes or proteins expressed in a tissue or cell type
Resource: http://tissues.jensenlab.org/

Genes (29):
- BRCA1 (BRCA1 DNA repair associated)
- CALD1 (caldesmon 1)
- CDH1 (cadherin 1)
- CDH17 (cadherin 17)
- CEACAM5 (CEA cell adhesion molecule 5)
- EGFR (epidermal growth factor receptor)
- ENO2 (enolase 2)
- ERBB2 (erb-b2 receptor tyrosine kinase 2)
- ESR1 (estrogen receptor 1)
- EWSR1 (EWS RNA binding protein 1)
- GFAP (glial fibrillary acidic protein)
- ITGA6 (integrin subunit alpha 6)
- KIT (KIT proto-oncogene, receptor tyrosine kinase)
- KRT14 (keratin 14)
- KRT17 (keratin 17)
- KRT18 (keratin 18)
- KRT19 (keratin 19)
- KRT5 (keratin 5)
- KRT7 (keratin 7)
- KRT8 (keratin 8)
- MME (membrane metalloendopeptidase)
- MUC1 (mucin 1, cell surface associated)
- PGR (progesterone receptor)
- PIP (prolactin induced protein)
- PLAG1 (PLAG1 zinc finger)
- SMARCB1 (SWI/SNF related BAF chromatin remodeling complex subunit B1)
- SYP (synaptophysin)
- TP53 (tumor protein p53)
- ZNF444 (zinc finger protein 444)
